Organism: Saccharomyces cerevisiae
Source: YeastEnrichr library GO Cellular Component 2018
Set type: genes annotated to a Gene Ontology cellular component

Genes (35):
BFR1, STO1, SSA1, SSZ1, PAC10, ECM32, CTK1, NEW1, SLH1, UPF3, NAM7, SSE1, YIH1, MKT1, SDO1, TRL1, ZUO1, NMD2, GIR2, TSA1, RBG1, TMA46, SRO9, GIS2, EAP1,
SSB2, SSA2, DBP5, SSB1, SCP160, STM1, LHS1, PBP1, SLF1, TIF3

Gene set: polysome (GO:0005844)
